plasma membrane protein complex
Homo sapiens, Gene Ontology annotations

Any protein complex that is part of the plasma membrane.

Identifier: GO:0098797
Parent terms: is a membrane protein complex; part of plasma membrane
Child terms with annotated genes: voltage-gated sodium channel complex (18); caveolar macromolecular signaling complex (2); membrane attack complex (7); heterotrimeric G-protein complex (36); potassium:proton exchanging ATPase complex (1); sodium:potassium-exchanging ATPase complex (13); voltage-gated calcium channel complex (46); connexin complex (21); voltage-gated potassium channel complex (88); inward rectifying potassium channel (4); dystrophin-associated glycoprotein complex (21); dystroglycan complex (7); sarcoglycan complex (6); syntrophin complex (4); catenin complex (31); flotillin complex (9); glycine-gated chloride channel complex (3); AP-2 adaptor complex (12); clathrin coat of coated pit (18); transmembrane collagen trimer (4); death-inducing signaling complex (9); Fc receptor complex (5); plasma membrane proton-transporting V-type ATPase complex (2); inhibin-betaglycan-ActRII complex (3); subapical complex (4); alphav-beta3 integrin-PKCalpha complex (3); alphav-beta3 integrin-IGF-1-IGF1R complex (4); alphav-beta3 integrin-HMGB1 complex (3); MHC protein complex (23); NADPH oxidase complex (20); ATP-binding cassette (ABC) transporter complex (9); low-density lipoprotein receptor complex (1); Shc-EGFR complex (2); Grb2-EGFR complex (2); Grb2-Sos complex (1); gamma-secretase complex (7); alphav-beta3 integrin-vitronectin complex (3); alpha9-beta1 integrin-vascular cell adhesion molecule-1 complex (1); alpha9-beta1 integrin-ADAM8 complex (2); MPP7-DLG1-LIN7 complex (5); plasma membrane signaling receptor complex (237); amino acid transport complex (2); platelet-derived growth factor receptor-ligand complex (2); Wnt-Frizzled-LRP5/6 complex (4)
Aspect: cellular component
Further genes annotated only to more specific terms: 645
Evidence codes: IBA biological aspect of ancestor; IDA direct assay; IEA electronic annotation; IPI physical interaction; ISS sequence or structural similarity; TAS traceable author statement

Genes annotated directly (14):
- AHNAK (AHNAK nucleoprotein): part of, IPI PMID:23275167
- ANXA2 (annexin A2): part of, IPI PMID:23275167; IPI PMID:9886297; IEA
- BTLA (B and T lymphocyte associated): part of, IPI PMID:16169851
- EFCAB7 (EF-hand calcium binding domain 7): part of, ISS; IBA; IEA
- EVC (EvC ciliary complex subunit 1): part of, IBA; IEA
- EVC2 (EvC ciliary complex subunit 2): part of, IBA; IEA
- HJV (hemojuvelin BMP co-receptor): part of, IDA PMID:18335997
- HSPG2 (heparan sulfate proteoglycan 2): part of, TAS PMID:21289173
- LRP1 (LDL receptor related protein 1): part of, TAS PMID:21289173
- NEO1 (neogenin 1): part of, IDA PMID:18335997
- NHERF1 (NHERF family PDZ scaffold protein 1): part of, ISS (part of brain)
- RET (ret proto-oncogene): part of, IDA PMID:10545102
- S100A10 (S100 calcium binding protein A10): part of, IPI PMID:23275167; IPI PMID:9886297; IEA
- TNFRSF14 (TNF receptor superfamily member 14): part of, IPI PMID:16169851

Genes annotated directly: part of, IEA (7):
ATP12A CD247 CTNNA1 FCER1G GFRA1 KCNJ11 KCNJ8
